Organism: Mus musculus
Source: Mouse Genome Informatics, Mammalian Phenotype annotations of single-gene genotypes

Genes whose perturbation gives this phenotype (3):
- Fyn (Fyn proto-oncogene, Src family tyrosine kinase): Fyn<tm1Sor>/Fyn<tm1Sor> PMID:21918125
- Odf4 (outer dense fiber of sperm tails 4): Odf4<em1Ktos>/Odf4<em1Ktos> PMID:36804949
- Pcsk4 (proprotein convertase subtilisin/kexin type 4): Pcsk4<tm1Mbi>/Pcsk4<tm1Mbi> PMID:16371590

Further genes annotated to more specific terms (19):
Adcy10, Adcy3, Arrdc5, Atp1a4, Cabyr, Catsper3, Catsper4, Cftr, Cst8, Emc10, Kcnu1, Pkdrej, Rnase9, Septin4, Slc22a14, Slc26a8, Smpd1, Tmprss12, Ube3a

Phenotype: abnormal sperm capacitation
anomaly in the series of morphological and molecular maturational processes undergone by spermatozoa in the female genital tract that enable them to penetrate and fertilize an egg
Identifier: MP:0013286
Parent terms: is a abnormal spermiogenesis
Child terms with annotated genes: impaired sperm capacitation (19)
